# phosphoprotein phosphatase activity

Organism: Mus musculus
Source: Gene Ontology annotations
Aspect: molecular function
Evidence codes: IBA biological aspect of ancestor; IDA direct assay; IEA electronic annotation; IMP mutant phenotype; ISO sequence orthology; ISS sequence or structural similarity

Catalysis of the reaction: a phosphoprotein + H2O = a protein + phosphate. Together with protein kinases, these enzymes control the state of phosphorylation of cellular proteins and thereby provide an important mechanism for regulating cellular activity.

Genes annotated directly (32):
- Ppm1a (protein phosphatase 1A, magnesium dependent, alpha isoform): enables, IDA PMID:14654243; IDA (has input Prkaa2) PMID:23088624; IDA (has input Prkaa1) PMID:23088624; IDA (has input Smad1) PMID:25100727; 4 more
- Ppp5c (protein phosphatase 5, catalytic subunit): enables, IMP PMID:16102737; ISO; IEA
- Dusp2 (dual specificity phosphatase 2): enables, IDA PMID:16288922; IBA
- Ptprf (protein tyrosine phosphatase receptor type F): enables, IEA; ISO PMID:21976490
- Ssh2 (slingshot protein phosphatase 2): enables, IBA; ISO
- Dusp3 (dual specificity phosphatase 3 (vaccinia virus phosphatase VH1-related)): enables, IDA PMID:18035061
- Ppp3r1 (protein phosphatase 3, regulatory subunit B, alpha isoform (calcineurin B, type I)): enables, IMP (has input Nfatc1) PMID:11439183; ISO
- Ptpn12 (protein tyrosine phosphatase, non-receptor type 12): enables, IDA PMID:7772023; IEA; ISO
- Ppm1m (protein phosphatase 1M): enables, IDA PMID:14654243
- Ptpn11 (protein tyrosine phosphatase, non-receptor type 11): enables, IMP PMID:15273746; IEA; ISO
- Dusp26 (dual specificity phosphatase 26): enables, IEA; ISO
- Ctdspl2 (CTD small phosphatase like 2): enables, IDA (has input Smad1) PMID:25100727; IDA (has input Smad5) PMID:25100727; IDA (has input Smad9) PMID:25100727; IBA
- Ppp2r2a (protein phosphatase 2, regulatory subunit B, alpha): contributes to, IEA; ISO
- Cdc25a (cell division cycle 25A): enables, ISS; ISO; IEA
- Dusp6 (dual specificity phosphatase 6): enables, IDA PMID:15284227; IEA
- Ppp1r3c (protein phosphatase 1, regulatory subunit 3C): contributes to, ISO
- Ppp1r3e (protein phosphatase 1, regulatory subunit 3E): contributes to, ISO | enables, IEA
- Ppp1r3d (protein phosphatase 1, regulatory subunit 3D): contributes to, ISO | enables, IEA
- Dusp21 (dual specificity phosphatase 21): enables, IDA PMID:37295417
- Ppp1ca (protein phosphatase 1 catalytic subunit alpha): enables, IDA PMID:14580336; ISO; IEA
- Ppp1r3b (protein phosphatase 1, regulatory subunit 3B): contributes to, ISO; IEA
- Ppp2ca (protein phosphatase 2 (formerly 2A), catalytic subunit, alpha isoform): contributes to, IEA; ISO | enables, ISO
- Ssh1 (slingshot protein phosphatase 1): enables, IBA; IEA; ISO; ISO PMID:19000834
- Ppp2r1a (protein phosphatase 2, regulatory subunit A, alpha): contributes to, ISO
- Pdxp (pyridoxal (pyridoxine, vitamin B6) phosphatase): enables, ISS; IEA; ISO; ISO PMID:19000834
- Ptpn1 (protein tyrosine phosphatase, non-receptor type 1): enables, IEA; ISO
- Ppp3ca (protein phosphatase 3, catalytic subunit, alpha isoform): enables, IDA PMID:16024798; ISO
- Epm2a (epilepsy, progressive myoclonic epilepsy, type 2 gene alpha): enables, IDA PMID:16971387
- Ptprs (protein tyrosine phosphatase receptor type S): enables, IEA; ISO
- Ppm1g (protein phosphatase 1G (formerly 2C), magnesium-dependent, gamma isoform): enables, IDA PMID:9271424; IEA
- Timm50 (translocase of inner mitochondrial membrane 50): enables, IEA; ISO PMID:15044455
- Ptpa (protein phosphatase 2 protein activator): contributes to, ISS; IEA; ISO

Genes annotated directly: enables, IEA (12):
- Cdkn3 (cyclin dependent kinase inhibitor 3)
- Ctdp1 (CTD phosphatase subunit 1)
- Dusp7 (dual specificity phosphatase 7)
- Dusp9 (dual specificity phosphatase 9)
- Ppef1 (protein phosphatase with EF hand calcium-binding domain 1)
- Ppef2 (protein phosphatase, EF hand calcium-binding domain 2)
- Ppm1b (protein phosphatase 1B, magnesium dependent, beta isoform)
- Ppm1n (protein phosphatase, Mg2+/Mn2+ dependent, 1N (putative))
- Ptpmt1 (protein tyrosine phosphatase, mitochondrial 1)
- Ssu72 (Ssu72 RNA polymerase II CTD phosphatase homolog (yeast))
- Tpte (transmembrane phosphatase with tensin homology)
- Ublcp1 (ubiquitin-like domain containing CTD phosphatase 1)

Genes annotated directly: enables, ISO; IEA (5):
Ppp2cb, Ppp1cb, Htt, Dusp12, Ppm1f

Genes annotated directly: enables, IBA (4):
- Dusp1 (dual specificity phosphatase 1)
- Dusp4 (dual specificity phosphatase 4)
- Dusp5 (dual specificity phosphatase 5)
- Ssh3 (slingshot protein phosphatase 3)

Genes annotated directly: enables, ISO (4):
- Dusp16 (dual specificity phosphatase 16)
- Acp2 (acid phosphatase 2, lysosomal)
- Pten (phosphatase and tensin homolog)
- Ppp1r12a (protein phosphatase 1, regulatory subunit 12A)

Genes annotated directly: enables, ISS; IEA; ISO (4):
Mtm1, Ctdnep1, Cdc25b, Ppm1h

Further genes annotated to more specific terms (100):
Acp1, Acp3, Acp4, Bckdk, Cdc14a, Cdc14b, Cdc25c, Cpped1, Ctdsp1, Ctdsp2, Ctdspl, Dusp10, Dusp11, Dusp13a, Dusp13b, Dusp14, Dusp15, Dusp18, Dusp19, Dusp22, Dusp23, Dusp28, Dusp29, Dusp8, Eya1,
Eya2, Eya3, Eya4, Fig4, Ilkap, Lck, Mdp1, Mtmr3, Mtmr4, Nit1, Pald1, Pdp1, Pdp2, Pgam5, Pgp, Phlpp1, Phlpp2, Phpt1, Pp2d1, Ppa1, Ppa2, Ppm1d, Ppm1e, Ppm1j, Ppm1k,
Ppm1l, Ppp1cc, Ppp1r3a, Ppp2r3d, Ppp3cb, Ppp3cc, Ppp4c, Ppp6c, Pptc7, Ptk2, Ptp4a1, Ptp4a2, Ptp4a3, Ptpdc1, Ptpn13, Ptpn14, Ptpn18, Ptpn2, Ptpn21, Ptpn22, Ptpn23, Ptpn3, Ptpn4, Ptpn5, Ptpn6,
Ptpn7, Ptpn9, Ptpra, Ptprb, Ptprc, Ptprd, Ptpre, Ptprg, Ptprh, Ptprj, Ptprk, Ptprm, Ptprn2, Ptpro, Ptprq, Ptprr, Ptprt, Ptpru, Ptprz1, Ripk1, Rpap2, Styxl2, Tab1, Tns2, Ubash3b

Identifier: GO:0004721
Synonyms: phosphoprotein phosphohydrolase activity; protein phosphatase activity
Parent terms: is a phosphatase activity; is a catalytic activity, acting on a protein
Child terms with annotated genes: protein serine/threonine phosphatase activity (90); protein tyrosine phosphatase activity (94); protein tyrosine/serine/threonine phosphatase activity (29); protein tyrosine/threonine phosphatase activity (6); transmembrane receptor protein phosphatase activity (5); MAP kinase phosphatase activity (19); [3-methyl-2-oxobutanoate dehydrogenase (lipoamide)]-phosphatase activity (1); myosin-light-chain-phosphatase activity (1); [phosphorylase] phosphatase activity (3); [acetyl-CoA carboxylase]-phosphatase activity (1); protein histidine phosphatase activity (1); histone phosphatase activity (3)
